Gene set: triglyceride catabolic process
Species: Homo sapiens
Database: Harmonizome dataset GO Biological Process Annotations 2015
Description: The chemical reactions and pathways resulting in the breakdown of a triglyceride, any triester of glycerol. (Gene Ontology, GO_0019433)
Link: http://amigo.geneontology.org/amigo/term/GO:0019433
Set type: biological process

Genes (20):
LPL, PPP1CC, PRKACG, APOB, MGLL, LIPE, CPS1, PLIN1, PNPLA3, PRKACA, APOA5, APOE, ABHD5, FABP4, PRKACB, PPP1CB, PPP1CA, LIPC, APOC3, PNPLA2
